GO term: mitochondrial translational initiation
Species: Dictyostelium discoideum
Database: Gene Ontology annotations
Description: The process preceding formation of the peptide bond between the first two amino acids of a protein in a mitochondrion. This includes the formation of a complex of the ribosome, mRNA, and an initiation complex that contains the first aminoacyl-tRNA.
Identifier: GO:0070124
Synonyms: mitochondrial translation initiation
Parent terms: is a translational initiation; part of mitochondrial translation
Aspect: biological process
Evidence codes: IBA biological aspect of ancestor

Genes annotated directly (1):
- DDB_G0288477 (hypothetical protein): involved in, IBA
